Organism: Homo sapiens
Source: Harmonizome dataset DepMap CRISPR Gene Dependency
Set type: cell line
Association: gene-cell line associations by sensitivity of cell line to gene knockdown
Measurement: relative cell proliferation

Genes (498):
VIM, PIKFYVE, BHLHA9, NEK10, LFNG, JAG1, C7orf25, RAPGEF2, FNDC3B, TMTC4, TUT7, LPAR1, KLHL13, FOXC2, MET, ITGA5, SCML2, ACSF3, OR6B1, SAR1B, OR51M1, OR2A14, WDR35, NHLRC4, OR13C8,
ADAMTSL3, KLHL31, BBS9, CREB1, DTX1, SAR1A, SMCO4, SLAIN2, PILRB, OR2L3, ANXA4, UBXN2A, MARCHF11, OR5H15, SMIM8, GNG2, FBXL16, CLDN2, PRELID3A, CACNA1I, MSRB1, OR6C70, PCDHB6, OR1L6, KIF15,
SUV39H2, MYNN, PSD3, PDGFRA, PDGFRB, OR51B5, IFNG, AGO2, PUDP, MEIOB, DYM, NFE2L1, CXCL10, LYPD6B, DEFB135, TM9SF3, LARP6, ZNFX1, MAP9, MPHOSPH9, MORC1, ARL1, PXMP2, SLC30A6, NEMF,
GLRA3, HBS1L, SOS2, FCN1, RBM44, PRPS1, MUCL1, UTS2B, TMC6, PGAM4, SLC25A46, TBC1D10B, PCDHB8, OR5D18, CREBL2, MARK3, SEC24A, ODF1, UGT3A1, USP42, MAGEA10, OR7E24, MSN, MTHFSD, ARHGAP5,
DIAPH3, ISLR2, MRAS, TCL1A, CNEP1R1, DMP1, CACNA1E, PTPN20, PBK, POTED, PRDX3, CPD, LEP, BAIAP3, SRCIN1, ZNF26, SUPT3H, ZNF32, DDI2, XCL1, CTSO, TOPAZ1, ALKBH6, AZIN2, OR6C76,
MRAP2, MIA2, DNAH10, ATXN2, IGDCC4, ZNF804A, MUTYH, C1orf226, MIA3, GPR19, RARB, PTRHD1, KLHL36, FTHL17, DNAJC3, PCNX1, DAB1, ACKR3, CDKN1C, MICALL2, FAM204A, SGO2, PRIMPOL, MUC17, OR2K2,
RBFOX2, SURF4, KRTAP10-3, OR6Y1, DNAAF9, HAGH, RGS9, ARHGEF12, SPRYD7, SLC25A48, PRKAR1A, PPP1R26, FEM1C, GAB1, INPP5F, MARCHF4, SEPHS1, SGCG, FUNDC2, ZNF532, CACNA2D1, CEACAM6, ZNF415, OR5AC2, FAM194C,
STEAP2, NEIL1, LILRA2, ZNF625, LIMK1, OR10AG1, CCDC182, OR10A3, ZNF140, B3GALT2, CIDEA, OR10K1, OR10W1, ABCA3, ELOVL1, TPCN1, BHLHE23, MON2, AKR1E2, OR2W1, ANKRD35, EVC, GPR35, ZNF491, FAM3C,
CIMIP4, CENPO, TRIB3, EIF4EBP1, OR4X1, CYTH1, B3GNT4, RIC8A, TMEM87B, RNF25, PROCR, MPP4, ATP2C1, CD200R1L, TMEM102, PFN2, TBC1D17, SNCAIP, OR10A4, CEP85L, C19orf18, EDEM1, NGLY1, RAB4A, ZNF565,
AVP, RABL3, SZRD1, OSGIN1, BRIP1, HIVEP1, LRCH3, C10orf90, TRIM49B, CCR9, OR8S1, ZBED11, ZNF417, APEX2, WWP2, EXOC3L4, NES, DNASE1L2, OR5T1, PRRT4, C20orf173, TRIM26, FPR3, AVPR1A, OLIG2,
HTR1E, CDC50B, DCP2, GNG12, ZNF44, NGFR, CEACAM7, SNX17, IGFALS, ATRN, PAK6, C3orf52, CENPU, PDC, CALHM1, DNAJC19, KIF2C, SSTR5, KHDRBS1, ANKZF1, MAPRE1, CCDC177, DNAJC16, TESC, SHOC2,
SLX4, EIF2AK1, TRIM62, NUB1, DPYSL5, CLDN5, UNC5A, CHD3, IL23R, UBE2G2, RAMP1, OR2T6, ANKRD11, SPATA16, GML, ERICH1, MAST1, UTRN, CRK, TRAF1, FAM170B, PRPS1L1, S100A8, TMEM185A, FZD8,
SMAP1, BAIAP2, MAFK, PATE2, UBE2T, TXNDC8, HCFC2, NCOA3, PHF3, SPINK4, TRPV1, CEP85, EPB41L1, GALNTL6, ALDH5A1, GARIN1A, KCNJ9, PHGR1, LIN28B, SLC2A7, PRLH, ELFN1, CHAD, C1QTNF8, CATSPERB,
FAM53A, PLD6, MAGEC3, IL12RB2, ALG12, RAB1A, PDZRN3, METTL2B, ZNF92, TTC3, SPEN, CD38, ZC2HC1B, GPT, IQCE, DEFB134, CLDN4, WDR86, FANCD2, BSPRY, SPECC1L, ZNF181, OR10G8, BARX1, HMGCLL1,
PDZD4, GPR18, GMEB2, CADM4, CCDC124, CAST, DGLUCY, STK11, IL17RE, SLC19A3, RPRML, XPNPEP2, SENP7, ERBB4, ATP6V1E2, FAM149A, QRICH1, LDHAL6B, ACOT6, FAM8A1, RGS11, CYREN, EFNA1, ITGAL, SPATA31A1,
ATXN7L3, NUFIP2, ARL14, TMEM210, BSPH1, TAGAP, ZNF12, HOXD10, LGALS3BP, FAM168A, SPMIP3, ANXA2, HEATR6, MMP9, DNAH1, RABL2A, PI4KB, PABPN1L, ARHGEF37, DCX, KDM4E, SACK1C, ZBTB7A, ZNF195, PEAK1,
KDM5C, CLGN, UHRF2, CD2BP2, ZNF845, SOFU1, C6orf62, IL16, PCDH15, PLCXD2, FRMD5, DDR1, AIMP2, ASCC3, NDFIP2, NUDT10, TBC1D22B, KLK4, IDO1, FHL1, UBALD2, PDCL, PSG5, FANCE, TAS2R46,
FBXO41, ZFAND2A, VCPIP1, E2F3, CFDP1, CYGB, HSD11B1L, R3HDML, STAT6, FAM117A, CNKSR3, USP17L10, TRAPPC13, CEACAM1, PNISR, KLF1, ARHGEF15, FAM151A, SUMO1, CDCA2, PPFIA1, FMNL3, TNFRSF25, SLC2A2, ST3GAL4,
ZMYND12, RXFP3, BRICD5, OR8A1, MATR3, OR10A2, MAP3K13, AGTR1, STAP2, SLC25A5, PPIAL4G, MAPK1, ADCK2, OR8K5, HSD17B12, LRRIQ4, FUBP1, COLEC11, OR6M1, FOXJ3, PARK7, VWC2L, PPP1CC, DUSP13B, SH3GLB1,
RSAD1, LGALS8, LRRTM1, TAS2R9, STMN4, LDLRAD1, UFC1, PLEKHA7, TAS1R3, KCNK18, ZFR2, IGSF21, PRAMEF4, PAFAH1B2, MAN2A1, H2BC26, CHRNB1, PPP1R16B, CDC42EP2, NR5A1, CAPN7, MAP3K3, ZCCHC24

Gene set: DKMG
Glioblastoma cell line (Cancer Dependency Map)
Link: https://depmap.org/portal/cell_line/ACH-000244
